MAPK13 (mitogen-activated protein kinase 13)
Homo sapiens, KEA3, ARCHS4.coexp library

Content: genes co-expressed with the kinase across public RNA-seq samples

Co-expressed genes (300):
SLC39A5, SEMA4B, MTMR11, APOBR, CD4, HNF4A, EMILIN2, FUCA1, C1QA, SECTM1, S100A11, ATG16L2, LSR, STAT6, PILRA, ENTPD8, EVPL, EHF, MYH14, UNC93B1, SPINT2, ST6GALNAC1, ANO9, TOR4A, MYO1A,
GMIP, FPR2, MAP3K11, SIGLEC9, GAK, KCNN4, PRR15L, HLA-B, MXD1, ADAMDEC1, ITGB2, ACP5, TTC22, TICAM1, RNF19B, WAS, CTSS, KCNQ1, KRT20, TMEM54, PRKCD, CEACAM3, BCAP31P2, CD68, RAB7B,
MVP, CAPG, MGAM, MYO9B, SLC6A19, NCF2, DNM2, ST14, CLDN7, CES2, TFEB, C1QC, B3GNT3, CDHR5, HLA-A, ARRB2, PSD4, CANT1, CD14, SLC15A1, PPP1R14D, CTSH, GPA33, BTNL3, DGAT1,
GGT6, TNFAIP8, HLA-E, MOGAT2, ADTRP, CDH17, ADGRE5, GUCA2A, LGALS9, CEACAM1, IHH, GPSM3, CGN, B3GNT8, ANXA11, RAB11FIP1, BICDL2, PLEKHM1, LGALS3, PGAP6, TNFAIP2, LGMN, ADA2, LILRA6, LSP1,
CYBA, IFNGR2, LRP10, AP5B1, FUT3, RASGRP4, PTK6, NUMB, MSL1, CORO1B, SLC15A3, SELENOP, MEP1A, MUC13, CHP2, TCIRG1, ARHGAP27, CAPN1, TYROBP, RAB25, AMPD3, ARHGEF5, NIPAL4, NBEAL2, GUCY2C,
RBM47, SERINC2, LIMK2, FCGRT, PTAFR, ADGRE2, MYO5B, GCNT3, PSAP, ACSL5, ABTB1, ZBTB7B, SLC43A2, ISX, PROM2, CASP5, CLCA1, MALL, TDP2, SLC5A1, LILRB2, SRC, SPI1, TSPAN8, HCK,
PIK3R5, GRK2, TMEM45B, FMNL1, TNFRSF1B, GM2A, HSD11B2, PKP3, CXCR2, METRNL, PRSS22, ELMO3, LILRB4, ALOX5, SCNN1A, MLLT6, EHD1, HCLS1, MMP9, CHST15, LAMP1, LITAF, SH3BP1, LILRB3, ABCD1,
TYMP, ACE, MYO15B, MYO1F, XPNPEP2, CTSZ, LGALS4, TJP3, KCNE3, TAP1, STK40, STK10, CLDN3, PPP1R18, BCL3, LILRB5, STAB1, OGFR, PLS1, STK38, IL6R, MARK2, DPEP1, EHBP1L1, CDC50B,
MST1R, ARAP1, CEBPB, CD163L1, CDC42BPG, ANPEP, SLC37A2, LRRC25, TNFRSF14, SDCBP2, MGAT1, FXYD3, FAM3D, ESRRA, NCF4, CCDC88B, MISP, RAPGEFL1, CDC42EP5, ITPR3, SBNO2, RPS6KA1, CTSB, HLA-C, TMBIM1,
TOM1, GSDMD, NHERF4, TNFRSF1A, TMC4, RXRA, ADAM8, TEP1, BTNL8, GALNT3, MYO1D, RELB, TMIGD1, CYTH4, ARHGEF16, ATP2C2, KHNYN, CTSD, CLDN23, EPS8L3, IFI30, ARHGAP9, SH3BP2, CCR1, OSCAR,
RAB43, TNIP1, SLC12A9, C5AR1, VDR, POF1B, SQOR, NFAM1, KLF5, NADK, EPCAM, CBLC, EPS8L2, NLRP6, IL4R, ZG16, PRSS8, BAIAP2L2, LCP2, NR1H3, VASP, AMN, SLC7A7, STXBP2, ARHGAP45,
SLC67A1, ZDHHC18, ITM2B, SUSD6, EFHD2, CD163, PHGR1, ELF3, TRIM25, LAPTM5, MAN2B1, SPINT1, NPL, CHMP4B, VIL1, CDHR2, USH1C, FGR, PLEKHO2, HK3, GRN, NFKB2, NHSL3, PRKD2, ITGAX
